Organism: Mus musculus
Source: Enrichr library MGI Mammalian Phenotype 2017
Set type: genes associated with a phenotype

Genes (27):
Acvr2b, Bicc1, Cfc1, Cited2, Dnaaf2, Dnah11, Dnah5, Drc1, Dynll1, Fgf10, Foxh1, Foxj1, Gdf1, Invs, Lefty2, Mgrn1, Mks1, Odad2, Odad3, Pcsk5, Pcsk6, Pkd1l1, Pkd2, Rfx3, Rpgrip1l,
Wdr62, Zic3

Set: MP:0000644 dextrocardia
